NCIH661_LUNG
Homo sapiens, Harmonizome dataset CCLE Cell Line Proteomics

Large Cell Lung Carcinoma cell line (Cancer Cell Line Encyclopedia)

Link: https://depmap.org/portal/cell_line/NCIH661_LUNG
Set type: cell line
Association: gene-cell line associations by differential expression of genes across cell lines
Measurement: protein expression by mass spectrometry

Genes (336):
TMEM98, ADISSP, LDLRAP1, PARP9, UBE2F, IGFBP6, EFNB2, ITGB5, AIF1, PTP4A1, MXRA5, APOBEC3D, ADAM15, PIAS3, PTAR1, DNAJB6, MACF1, OGFOD2, GABARAPL1, TANC1, GOSR1, INPP4B, SSR4, RASA1, CRCP,
MSL3, RECQL4, EIF5A2, CST6, COMMD1, PAX1, AKR1A1, TACSTD2, RABIF, TMEM115, PFDN1, RDH13, EDEM1, VPS50, COA5, FBXO21, BACC1, HSPB8, GGA2, SUPT6H, DNAJC15, HTT, YWHAE, MAPKAPK3, BOP1,
DCAKD, LAD1, HNRNPU, HSPA4, BRD1, CIAPIN1, AMMECR1, MYH9, KLF3, SLC15A4, CCAR1, CDKN1B, USP33, ZC3H6, BDH1, UPF2, MRPS14, SCAF8, CBR3, MAP2K7, HPDL, SOX6, CT45A5, AKNA, MTARC2,
DNAJB1, KIAA1217, ABHD17B, PHF12, NFE2L1, BET1L, TMEM209, CDK11B, PPIH, RPA1, NCAPH, ANXA1, RPLP0, FRRS1, FERMT3, THYN1, RXRA, GSK3A, MSMO1, VCL, FAM241B, USP16, RAP1GDS1, SNCG, GDF15,
ARHGEF28, H2AC18, CDC42BPG, PPIA, ARHGAP18, TRMT2A, DDX60, MT1L, SART1, CBX6, MPZL1, BHMT, MAML1, CNOT12, MRFAP1, ARF6, ARHGAP4, DLG3, HEATR6, TPR, COL4A2, ZBED3, ATRX, SH2D2A, MAP1B,
CDIPT, SP110, NCAPG, PALM2AKAP2, VSIG10, KARS1, NGDN, CSN2, UNC119B, SHROOM2, NSD2, KRT3, MB21D2, BAIAP2L1, HMGN3, RPL22L1, RASEF, SRCAP, SYNJ2, PRUNE1, MAEA, SMAD2, EGLN1, PRKAR2A, CRACD,
MYO1B, SGPP1, FKBP5, PGRMC2, SIN3B, MICU1, CA13, UFM1, PTTG1, CD14, TRNT1, ARSL, EIF4G2, COMMD5, SGTB, MRTFA, IGFBP4, ALDH18A1, REEP3, ZBTB33, URB1, C1orf52, TIMM9, PPP1CC, VPS8,
ZBTB21, PRMT6, FOXP1, ERN1, MMP14, SPANXB1, CHTF18, RANBP9, HNRNPA3, MX1, DLG5, H1-5, NTHL1, TREX1, GAS6, SLCO4A1, XPO1, TRPV2, PARP12, EGFR, BLTP3B, SMCR8, MYLK, SLC7A5, BSDC1,
UTP15, NEK6, SMARCC2, ELAVL1, PRMT7, CENPB, MRPS12, RAPGEF1, CACUL1, GMPS, WIPF2, CLCN3, UQCRFS1, KRT35, HSPA4L, LARP4, FOXP4, ACOT8, DNAJC8, PPP1R35, RAN, HSD17B8, SEC61B, ZYX, TARDBP,
BIN3, FKBP9, SHPRH, SMG8, SAMD9, WDR55, RAB21, TRIM4, WBP11, GPA33, RP2, RCAN1, FTSJ1, TMA7, NF1, ADGRF1, MYO1D, DDX24, PLEKHA6, PEX7, FAF2, FOXK2, NUP93, MYO5B, YIPF6,
CENPQ, DAG1, ZNF830, AGO2, WRN, PGRMC1, ZNF148, CHST12, TLN2, GAK, ATP2B4, PHF20L1, PSIP1, RAB3A, BLZF1, ALAD, CREBBP, LMO7, HLA-A, SRC, TAP2, TMEM160, TRAM2, TPM4, MCFD2,
AK4, ZNF207, LAMA2, GNB4, CANT1, CDK11A, MIMS1, P4HTM, BAZ2A, PGGT1B, ANKK1, TMCO6, DCBLD2, TSPAN1, REXO2, YLPM1, CCDC93, NAA50, GARS1, COL18A1, SMURF1, CACNA2D1, APOL1, STXBP5, SUGP1,
MTMR9, TERF2, DDX54, EIF3H, KHNYN, POLR3D, RECK, ENOSF1, ALDOC, GABARAPL2, ETFA, ARHGAP29, F2, HIBADH, UBE2E1, KPNA4, TSC2, SHTN1, MAN2A2, EEF1G, MED7, PROSER2, PAXBP1, NBEAL2, RPL17,
HIVEP1, KYNU, ERMP1, N4BP3, MTSS2, SERPINB2, VPS13C, FLNC, KAT6A, RRM2B, NCAPD3
